Organism: Caenorhabditis elegans
Source: Alliance of Genome Resources disease annotations
Evidence codes: IEA electronic annotation

Associated genes (4):
- mup-2 (Troponin T): implicated via orthology, IEA based on TNNT2 (Hsa), Tnnt2 (Mmu)
- tnt-3 (TropoNin T;Troponin T): implicated via orthology, IEA based on TNNT2 (Hsa), Tnnt2 (Mmu)
- tnt-2 (Troponin T): implicated via orthology, IEA based on TNNT2 (Hsa), Tnnt2 (Mmu)
- tnt-4 (Troponin T, skeletal muscle): implicated via orthology, IEA based on TNNT2 (Hsa), Tnnt2 (Mmu)

Disease: dilated cardiomyopathy 1D
A dilated cardiomyopathy that has material basis in mutation in the TNNT2 gene on chromosome 1q32.
Identifier: DOID:0110426
Synonyms: CMD1D
Parent terms: is a autosomal dominant disease; is a dilated cardiomyopathy
